Organism: Homo sapiens
Source: Enrichr library DepMap CRISPR GeneDependency CellLines 2023
Set type: genes whose CRISPR knockout reduces the fitness of a cancer cell line
Resource: https://depmap.org/

Genes (324):
AAAS, ACSL3, ADAM11, ADAT2, ADRM1, AGAP9, AK2, AKT1, AMY2A, ARF6, ARPC2, ARPC5, ARPP19, ASCC3, ASNS, ATP23, ATXN10, BCAR3, BCL11B, BLTP2, BRAP, BRAT1, BRD2, BRMS1, BTAF1,
C17orf58, C18ORF21, C19orf25, C1D, C1QTNF4, C3orf38, C9orf78, CA5A, CACNB3, CADM4, CAMLG, CASC3, CBX1, CCDC25, CCDC43, CCDC6, CD2BP2, CDC25A, CDC25B, CDCA3, CDK6, CDS2, CENPP, CEP55, CERS2,
CHST8, CHTF8, CIRSR, CMC1, CMIP, CNOT11, COG2, COG6, COG7, COIL, COP1, CREBBP, CRYGD, CSH2, CTBP2, CTDNEP1, CUL2, CWC25, CWF19L1, DDA1, DDN, DDX19A, DET1, DHX35, DIDO1,
DLG5, DOCK10, DPY19L2, DROSHA, DSCC1, DYNC1LI2, EAF1, EEFSEC, EGLN1, EHMT2, EIF5AL1, EIPR1, ELAVL1, ELMO2, EMC1, EP300, EXOC8, EXT1, EXTL3, FAM229A, FAM50A, FAR2, FBLIM1, FERMT2, FGFR1,
FOSL1, FOXK1, FOXM1, FRG2C, FRS2, GATAD2A, GET1, GGNBP2, GMNN, GOLGA6B, GOLGA6D, GOLGA8N, GOLGA8R, GOLT1B, GPATCH1, GPATCH8, GPI, GPX8, H2AC8, H2BC3, HAPLN2, HCFC1R1, HMGN1, HMGXB3, HNRNPA1L2,
HNRNPA2B1, HOXA9, HSP90AA1, ICE2, IGHMBP2, INHBE, INTS13, INTS14, ITGAV, ITGB5, JAZF1, JTB, JUN, KATNB1, KDM5C, KDSR, KIF14, KIF18B, KIF2C, KLF10, KLF16, KRABD5, KRTAP10-9, KRTAP5-1, KRTAP5-3,
KRTCAP2, LARP1, LCE1B, LCE3A, LEMD2, LENG1, LIMD2, LIN54, LMNA, MAPKAP1, MARK2, MBTPS2, MED10, MED23, MED24, MED7, METTL1, METTL15, MIOS, MIX23, MRE11, MTMR4, MYBL2, MYO1H, NAA35,
NACA2, NCKAP1, NCOA4, NFE2L3, NFRKB, NIPBL, NKAPD1, NME2, NSMCE1, NSMCE2, NSMCE4A, NUP35, NUP58, NUTM2A, OR1E2, OR4C46, OR6C6, ORC3, PAQR6, PAXIP1, PC, PDCD5, PDCD6IP, PDCL, PDCL3,
PDGFRA, PDZK1, PFDN4, PI4KB, PIGY, PKN2, PLEKHM1, PMVK, PNISR, PNKP, POLQ, POLR1G, POM121, PPARGC1B, PPP4R3A, PQBP1, PRAMEF18, PRDM10, PRKAR1A, PRR12, PRRC2A, PSTK, PTK2, PTTG1, RAB35,
RAB6A, RABIF, RANBP1, RBM33, RBMS1, RBSN, RGP1, RGPD4, RHBDF1, RHOA, RICTOR, RNF123, RPP25L, RSAD1, RTRAF, SAFB, SAP130, SCG5, SCNM1, SCRN2, SEC62, SEPHS2, SEPSECS, SETDB1, SFTA2,
SLC25A10, SLC25A38, SLC35B2, SLC4A5, SMARCD1, SNAI2, SNAP29, SNRNP48, SNRPA, SP2, SPAG5, SPCS1, STAG1, SVBP, TACC3, TAF1D, TAF3, TAF6L, TBL1XR1, TCF25, TDP2, TEAD1, TECR, THAP12, THAP5,
TIMM17A, TIPARP, TLN1, TMSB10, TNNT2, TOR2A, TPRKB, TRAPPC13, TRAPPC2L, TRIT1, TRMT61A, TSPAN31, TSPYL5, TUBD1, TUBE1, TXNDC9, TXNRD1, UBALD1, UBAP2L, UBB, UBE2S, UBE2V1, UBE4B, UBIAD1, UCHL5,
UNC50, USP17L10, USP18, UVRAG, VCF2, VCL, VEZT, VPS45, VPS52, VPS53, VPS54, VTI1B, WDR73, XYLT2, YIPF3, YPEL1, ZC3H13, ZEB1, ZEB2, ZFP36L1, ZNF143, ZNF468, ZNF674, ZNHIT1

Set: LN-443
